Use of sun/uv protection 2267
Homo sapiens, Enrichr library UK Biobank GWAS v1

Set type: genes mapped to variants associated with a trait
Resource: https://www.ukbiobank.ac.uk/tag/gwas/

Genes (54):
NAT8 SCD SLC45A2 H2BC13 EPB41L1 PIGU LOXHD1 CST8 SLA2 SNTA1 TUBB3 IRF4 SETDB1 SUN5 SIX3 HERC2 RAB5IF CDK5RAP1 RALY BNC2 LINC02911 PITRM1 MAPRE1 GPC5 ITCH
SND1 DRD2 MTCH2 CTU2 EDA2R FLG ERCC4 MYH7B LRRC4C DLG2 FANCA SPAG4 ANKRD11 GRM5 AR DPP4 SART3 TYR ADCY2 EBF1 CHD2 POU5F2 STPG2 MROH8 SRPK2
MMP24 CNBD2 CBFA2T2 SMIM19
